# ABC-type fatty-acyl-CoA transporter activity

Organism: Drosophila melanogaster
Source: Gene Ontology annotations
Aspect: molecular function
Evidence codes: IEA electronic annotation; ISS sequence or structural similarity

Catalysis of the reaction ATP + H2O + fatty acyl CoA(Side 1) = ADP + phosphate + fatty acyl CoA(Side 2). A fatty acyl CoA group is any acyl group derived from a fatty acid with a coenzyme A group attached to it.

Genes annotated directly (1):
- Abcd1 (ATP binding cassette subfamily D member 1): enables, IEA; ISS

Identifier: GO:0015607
Synonyms: ABC-type fatty-acyl-CoA transporter
Parent terms: is a organophosphate ester transmembrane transporter activity; is a nucleobase-containing compound transmembrane transporter activity; is a ATPase-coupled lipid transmembrane transporter activity; is a ABC-type transporter activity; is a sulfur compound transmembrane transporter activity
